Organism: Homo sapiens
Source: ChEA3 tissue library, prostate
Content: genes co-expressed with the factor in samples of this tissue

Co-expressed genes (300):
ZNF333, ZNF37BP, OLA1P3, FGF13, PDE6A, ANKLE1, ACOT11, KLRD1, RP11-455G16.1, KLHL6, WTIP, NIBAN3, PLEKHA5, CCDC125, ERVW-1, ATXN3, AL023806.1, C8orf34, GTF2IRD2, MBD5, ZFP14, SZT2, MTRFR, NOPCHAP1, SLFN12L,
KLF8, SLC14A2, ZNF519, C12orf76, CFLAR, ZNF506, GADL1, AKR1B15, ARL10, RPAP2, EFCAB6, FAM241A, SMG1P7, ZNF233, CYB5R4, KYNU, TPH2, HLA-DQA1, ZNF670-ZNF695, AGO3, MAGI2, CCDC30, ASPA, KIR3DX1, BAZ2B,
TEX9, ODF2L, ZNF793, CCDC122, FSIP2, ZNF493, SPATA6L, ZNF445, SPATA31G1, GALR1, TCAF2, ABCA9, MACROD2, CATSPER2, ICA1L, SHANK1, ZNF814, B4GALNT2, HELB, HTN3, FRMD4A, FRK, RP5-1000K24.2, ECHDC2, INTU,
NEDD4, SHC4, ZNF26, SHPRH, ZNF562, APOL4, SMAD2, CLN5, POU5F2, WDPCP, CRYBB2P1, LINC02898, PCDHA4, ACSM2A, ATP9B, RP11-10O17.1, ZNF891, ZNF667, MDM4, CTD-2554C21.2, RP11-437B10.1, REL, FAM221A, STK33, MIPOL1,
CSPG4P12, ALG11, KCNE4, EFHC1, CARD8, ARL17B, ANKRD36, ITK, AMN1, N4BP2L2, HINFP, RP11-307A17.2, RP11-9J18.1, CHST12, ZNF321P, ZSCAN30, MYORG, RP11-308D16.2, CA5B, DIP2C-AS1, HLA-L, UNC80, ZNF224, ABCA6, AP4S1,
HERC2P9, FAM227A, C4BPB, ZC3H11D, L3MBTL1, SYT15, TMEM45A, AC079753.4, ZNF200, ENOSF1, XAF1, TTC7B, KPNA5, BCAS3, CACNB4, KIAA2012, ZNF875, CYB5R5, SLC35E3, HTN1, ADAM32, KCNJ5, NPIPB4, LRCH3, NBPF9,
FAM228B, TIGD1, ARID1B, TBCK, KCNC4, AC109486.1, CDKL5, ZNF470, CECR7, AP000347.2, AC009060.1, HOOK3, TCTN1, EYS, UBAP1L, ZNF660, PBX1, ASB3, GSG1, DPY19L2P2, REV3L, ZNF549, NXNL2, INO80C, WHAMMP3,
SULT1B1, C2CD3, RP11-124L9.2, RP11-226E21.4, GPALPP1, ZNF280D, SLC1A6, TMC2, MACF1, PEAK1, RABGAP1L, CACNG8, BBIP1, SLC27A5, RP11-153M7.3, FAM47E, ASTN2, KIAA1328, GLIPR1L2, HYKK, GSDMB, MCF2L2, SPEF2, GK5, TMEM212,
DYNAP, NTRK3, GPR82, CAPS2, MTO1, FARP1, RILPL2, CFAP70, PARP11, RP11-484L7.2, ALPK1, ADH4, DDHD1, TVP23C, ZNF850, ANKS4B, AL136097.1, KCNV1, ORC4, ZDHHC15, ESRRG, MYLK3, CCDC40, ZNF347, NKTR,
AC008072.1, TOGARAM2, TSSC2, INTS6, RPS6KA5, ABCA5, ADAMTSL3, ZNF440, MX2, MYO9A, GABPB2, AP3B2, LTO1, DET1, DRC8, TSHZ2, POLR2J2, MPPED2, PLA2G4C, KATNAL2, SFT2D2, FBXL2, PPP2R2B, CTC-281F24.3, ZNF577,
ZNF471, CATSPERG, CEP43, LRMDA, RGPD5, ZNF665, CNKSR3, TTC34, AC073333.1, SECISBP2, FBXL20, SBF2, ZNF611, SLC22A20P, SLC25A27, AC024560.3, STARD9, ADCY2, IGFL4, PARP15, NOTCH2NLA, SPN, PIEZO2, PXYLP1, MPDZ,
POLR2J3, CPLANE1, SORBS2, ZNF37A, TMEM106A, PCSK7, SCART1, ATM, NPAP1, TBC1D8B, CEP112, RP11-386I23.1, ZNF587B, DNAH7, AHI1, HTRA4, RYR3, CCDC169, RIC3, CDH8, PIGL, NPHP3, RORA, CFAP54, SYT17

Transcription factor: ZNF439 (zinc finger protein 439)
